Chagas disease
Xenopus laevis, Alliance of Genome Resources disease annotations

A trypanosomiasis that is a tropical parasitic disease caused by the flagellate protozoan Trypanosoma cruzi, which is transmitted to humans and other mammals by an insect vector, the blood-sucking assassin bugs of the subfamily Triatominae (family Reduviidae), most commonly species belonging to the Triatoma, Rhodnius, and Panstrongylus genera. The symptoms include fever, fatigue, body aches, headache, rash, loss of appetite, diarrhea, vomiting, swelling of the eyelids and myocarditis.

Identifier: DOID:12140
Synonyms: American trypanosomiasis; Chagas' disease with digestive system involvement; Chagas' disease with nervous system involvement; Chagas' disease with other organ involvement; South American trypanosomiasis
Parent terms: is a trypanosomiasis
Evidence codes: IEA electronic annotation

Associated genes (11):
- f2.L (coagulation factor II, thrombin L homeolog): marker via orthology, IEA based on F2 (Hsa)
- chrm2.L (cholinergic receptor, muscarinic 2 L homeolog): implicated via orthology, IEA based on CHRM2 (Hsa)
- vim.L (vimentin L homeolog): marker via orthology, IEA based on VIM (Hsa)
- vim.2.L (vimentin, gene 2 L homeolog): marker via orthology, IEA based on VIM (Hsa)
- f2.S (coagulation factor II, thrombin S homeolog): marker via orthology, IEA based on F2 (Hsa)
- soat1.L (sterol O-acyltransferase 1 L homeolog): implicated via orthology, IEA based on SOAT1 (Hsa)
- vim.S (vimentin S homeolog): marker via orthology, IEA based on VIM (Hsa)
- soat1.S (sterol O-acyltransferase 1 S homeolog): implicated via orthology, IEA based on SOAT1 (Hsa)
- hspa4.S (heat shock protein family A (Hsp70) member 4 S homeolog): implicated via orthology, IEA based on HSPA4 (Hsa)
- chrm2.S (cholinergic receptor, muscarinic 2 S homeolog): implicated via orthology, IEA based on CHRM2 (Hsa)
- hspa4.L (heat shock protein family A (Hsp70) member 4 L homeolog): implicated via orthology, IEA based on HSPA4 (Hsa)
